Organism: Homo sapiens
Source: ChEA3 tissue library, skin
Content: genes co-expressed with the factor in samples of this tissue

Co-expressed genes (300):
AC125634.1, SERBP1P5, HIGD1AP11, CH17-232I21.1, RAD51L3-RFFL, RP1-200G19.1, ECHDC3, AC110602.1, RP11-597K23.1, CLDN20, TRBJ2-2, VPS26AP1, MARK3P3, AC016577.1, PPP1R3F, UBA5, SLC35G2, UBE2HP1, TRBJ2-1, B3GNT2, SPTY2D1, MITD1, PHKA1, FABP5P2, PTK2,
MARCHF3, CREB1, TTC13, UNC93B6, AC012671.2, RP4-800G7.3, CTD-2545M3.6, RP11-106D4.3, CBFB, HMGN1P8, CASTOR3P, PGAM1P7, CCNT2P1, MTND2P17, HIGD1AP9, AL355480.1, AC019097.7, TRBJ2-2P, UBE2FP3, GLUD1P5, MTND2P23, RPS3AP40, CCT6P4, STIP1P3, SNRPGP8,
FAM197Y9, CTC-260E6.9, AC018892.3, PRP4K, AC068724.1, RPL13AP17, AC016549.1, RP1-190J20.2, WDR48, CTAGE1, BTF3P6, ITPKA, RC3H2, PLPP7, RBM8B, EXOG, RP11-545E8.1, RNF207, RP11-162G10.1, SERBP1P6, ANKRD17, CTSLP8, HMBOX1, PPP4R2, GIGYF2,
RAD50, UBR5, AKAP9, KIF1B, GNL2, AP3B1, CEP170, SNX14, UBXN7, RP11-613H2.3, GNRHR, OFD1, UQCC6, IBTK, CTC-512J12.6, ASCC3, NUFIP2, AKAP11, RCBTB1, NUP88, LNX2, AL078584.1, MIB1, FABP5P12, CHRNB3,
RP11-809N8.5, SUPT20H, TRIP11, RBM26, ZNF536, SMC5, MORC3, AP1B1P1, MT1CP, NRAS, CBL, ASH1L, RALGAPB, SOCS5, AC073476.1, PRR14L, JMJD6, CTF2P, C1GALT1, HELZ, PGCKA1, CDC73, DST, RP4-675G8.3, PIK3C2A,
ELK4, RP11-546B8.1, DYRK2, RLIM, TPMTP3, RBM12, SATB2, TTC19, WDR35, AGTPBP1, OTUD4, HUWE1, SMAD4, NIPAL2, LRBA, WAPL, USP9X, NSD1, ZSCAN20, EIF3A, CCDC112, CH17-223I5.7, ASXL2, DMTF1, RP5-966M1.5,
VPS53, PTPN14, RNF146, RAB3GAP2, ZMYM2, RP11-128B16.5, ZNF551, SMG1, BOD1L1, RANBP2, MAPRE1P3, MAPK14, ZNF780A, XIAP, COLEC11, IPO11, FGFR1OP2, GDF11, INPP4A, SMCHD1, TAOK1, RP11-249C24.12, PHKA2, EIF3KP1, HMGN1P38,
AFF4, BPTF, PSME4, SPANXD, CTD-2353N24.1, AC008746.5, NCKAP1, NR2C1, NBN, TOP2B, RBM12B, RBSN, BTF3P2, UBE2V1P9, ZNF41, ERCC6L2, WDFY3, PTTG1P1, UBR1, AC009945.4, PTBP3, FMNL2, MTX3, TCF20, BANF2,
AVL9, AHCTF1, PRRC2C, STRN, AP1G1, DGKH, VPS13A, RP11-357G3.2, DUSP6, DDX3P1, EEF1B2P6, URI1, MCFD2P1, TNPO1, ZYG11B, SH3GLB1, OR10Y1P, DCUN1D2, SOS1, HIVEP1, KTN1, SNX30, CNOT1, AC108463.2, SCAF11,
ADGRE1, RPL7L1P1, PHF3, ZNF638, MSI2, RNF111, SLC16A5, AGL, SAMD9L, KLHDC10, CHD2, ATXN2, SPG11, ANKRD26P4, GUSBP8, USP7, HLA-DPB2, KIF2A, PIK3CB, CTB-88F18.3, RBBP4P2, SLC4A7, NBAS, AGAP5, NFAT5,
RIF1, IFIT5, RP11-552O4.2, PDS5A, POU2F1, PUS3, ACACA, CCNT2, RP11-10I6.2, KRT8P23, RAB9B, BPNT2, SLK, ZNF562, HOMER1, N4BP2, NDUFB4P3, C19orf12, RP11-613F22.6, RPL23AP89, DENND11, MYO5C, MCL1, ARHGAP5, KRT18P56,
EXOC8, FOCAD, HSD17B12, SECISBP2, TSGA10, PPP1R14D, MACF1, KDM7A, PRSS48, ARL5B, CPOX, TRGVB, ACSL4, RCOR1, CHD1, SENP6, LARS2, LCOR, TRBC2, DPY19L3, GOLGA4, TASOR2, UTRN, AC003005.4, RP11-488L18.4

Transcription factor: RBAK (RB associated KRAB zinc finger)
